cysteine-type endopeptidase activity
Caenorhabditis elegans, Gene Ontology annotations

Catalysis of the hydrolysis of internal, alpha-peptide bonds in a polypeptide chain by a mechanism in which the sulfhydryl group of a cysteine residue at the active center acts as a nucleophile.

Identifier: GO:0004197
Synonyms: thiol endopeptidase activity
Parent terms: is a endopeptidase activity; is a cysteine-type peptidase activity
Child terms with annotated genes: GPI-anchor transamidase activity (1); calcium-dependent cysteine-type endopeptidase activity (14); ubiquitin-like protein-specific endopeptidase activity (1)
Aspect: molecular function
Evidence codes: IBA biological aspect of ancestor; IDA direct assay; IEA electronic annotation; IMP mutant phenotype; ISS sequence or structural similarity; NAS non-traceable author statement

Genes annotated directly (11):
- atg-4.1 (Cysteine protease atg-4.1): enables, IDA (has input lgg-1) PMID:22767594; IBA
- cpl-1 (Cathepsin L-like): enables, IEA; ISS; IBA
- tra-3 (Calpain-5): enables, IDA (has input tra-2) PMID:10783162; IMP PMID:10783162
- atg-4.2 (Cysteine protease atg-4.2): enables, IDA (has input lgg-1) PMID:22767594; IBA
- csp-1 (Caspase A subunit p16): enables, IEA; IBA
- ZK430.5 (separase): enables, IEA; IBA
- fce-2 (CAAX prenyl protease 2): enables, IDA PMID:12487630
- cpr-4 (Cathepsin B-like cysteine proteinase 4): enables, IDA PMID:28723894; IBA
- sep-1 (Separin homolog sep-1): enables, IEA; IBA; ISS (has input UniProtKB:Q12158) PMID:11728305
- ced-3 (Cell death protein 3 subunit p17): enables, IDA PMID:10764728; IDA (has input drp-1) PMID:18722182; IDA PMID:20223951; IDA (has input dcr-1) PMID:20223951; 12 more
- lgmn-1 (legumain): enables, IEA; IBA

Genes annotated directly: enables, IBA (47):
R05D7.2, B0212.3, Y57A10A.4, M57.1, tag-329, Y51A2D.8, C16A11.3, set-5, B0205.9, cpr-1, ogr-2, T28A8.6, Y97E10AR.3, K02E7.10, Y57A10A.5, H05C05.2, cpz-1, ZK402.5, Y71H2AM.25, Y51A2D.1, C32B5.7, T28A8.5, cpr-5, T28A8.3, Y97E10AR.4,
C16A11.4, C49C3.8, B0205.1, H12I13.1, T28A8.4, Y57A10A.2, Y71H2AR.2, set-24, F32H5.1, cpr-3, Y57A10A.8, cpr-6, clp-2, Y65B4A.2, ZK402.1, Y73B3B.1, CD4.8, F28H6.4, Y45F10C.1, Y14H12B.2, C17C3.15, C32B5.13

Genes annotated directly: enables, IEA (6):
malt-1, clp-6, hum-1, clp-7, csp-3, csp-2

Genes annotated directly: enables, IBA; IEA (10):
- cpr-2 (Peptidase C1A papain C-terminal domain-containing protein)
- cpr-9 (Peptidase C1A papain C-terminal domain-containing protein)
- cpz-2 (cathepsin X)
- F15D4.4 (Peptidase C1A papain C-terminal domain-containing protein)
- R07E3.1 (Papain family cysteine protease;Pept_C1 domain-containing protein)
- R09F10.1 (Papain family cysteine protease)
- tag-196 (Cathepsin F)
- W07B8.4 (Peptidase C1A papain C-terminal domain-containing protein)
- Y113G7B.15 (Pept_C1 domain-containing protein)
- Y40H7A.10 (Cathepsin L-like proteinase)

Complexes and other annotated entities (2):
- Separase-Securin complex: enables, NAS PMID:12498686
- ced-3-ced-4 caspase complex: enables, IDA PMID:24065769

Further genes annotated to more specific terms (12):
clp-1, clp-10, clp-3, clp-4, clp-8, clp-9, clpr-1, clpr-2, clpr-3, clpr-4, pigk-1, ulp-4
